Organism: Rattus norvegicus
Source: Reactome, Enrichment Map gene sets
Note: members projected from human orthologs

Genes (14):
Chrna3, Chrna5, Chrnb4, Chrnb3, Chrne, Chrna2, Chrna7, Chrna4, Chrnd, Chrna1, Chrna6, Chrnb2, Chrng, Chrna9

Pathway: Acetylcholine binding and downstream events
Identifier: R-RNO-181431.1
